Organism: Homo sapiens
Source: Harmonizome dataset DrugBank Drug Targets
Set type: drug
Association: protein-drug associations by manual literature curation
Measurement: association by literature curation

Genes (15):
- CACNB4 (calcium voltage-gated channel auxiliary subunit beta 4)
- CACNB2 (calcium voltage-gated channel auxiliary subunit beta 2)
- CACNA1G (calcium voltage-gated channel subunit alpha1 G)
- CYP3A7 (cytochrome P450 family 3 subfamily A member 7)
- CYP11B1 (cytochrome P450 family 11 subfamily B member 1)
- CACNA1S (calcium voltage-gated channel subunit alpha1 S)
- CACNA1H (calcium voltage-gated channel subunit alpha1 H)
- CACNA1I (calcium voltage-gated channel subunit alpha1 I)
- CYP11B2 (cytochrome P450 family 11 subfamily B member 2)
- CACNB3 (calcium voltage-gated channel auxiliary subunit beta 3)
- CACNA1C (calcium voltage-gated channel subunit alpha1 C)
- CACNA1D (calcium voltage-gated channel subunit alpha1 D)
- CACNA1F (calcium voltage-gated channel subunit alpha1 F)
- CYP1A1 (cytochrome P450 family 1 subfamily A member 1)
- CACNB1 (calcium voltage-gated channel auxiliary subunit beta 1)

Gene set: Mibefradil
Link: http://www.drugbank.ca/drugs/DB01388
